GO term: regulation of mitochondrial membrane potential
Species: Macaca mulatta
Database: Gene Ontology annotations
Description: Any process that modulates the establishment or extent of the mitochondrial membrane potential, the electric potential existing across the mitochondrial membrane arising from charges in the membrane itself and from the charges present in the media on either side of the membrane.
Identifier: GO:0051881
Parent terms: is a regulation of membrane potential
Child terms with annotated genes: negative regulation of mitochondrial membrane potential (4); positive regulation of mitochondrial membrane potential (2); mitochondrial depolarization (1); regulation of mitochondrial depolarization (8)
Aspect: biological process
Evidence codes: IBA biological aspect of ancestor; IEA electronic annotation; ISS sequence or structural similarity

Genes annotated directly (3):
- BAX (BCL2 associated X, apoptosis regulator): involved in, ISS
- SOD1 (superoxide dismutase 1): involved in, IEA; ISS
- TUSC2 (tumor suppressor 2, mitochondrial calcium regulator): involved in, IBA

Genes annotated directly: involved in, IEA (18):
- BCL2 (BCL2 apoptosis regulator)
- BCL2L1 (BCL2 like 1)
- BCO2 (beta-carotene oxygenase 2)
- CCN6 (cellular communication network factor 6)
- GNB1L (G protein subunit beta 1 like)
- MPV17 (mitochondrial inner membrane protein MPV17)
- MUL1 (mitochondrial E3 ubiquitin protein ligase 1)
- PARK7 (Parkinsonism associated deglycase)
- PID1 (phosphotyrosine interaction domain containing 1)
- PINK1 (PTEN induced kinase 1)
- PPA2 (inorganic pyrophosphatase 2)
- PRDX3 (peroxiredoxin 3)
- PRELID1 (PRELI domain containing 1)
- PRKN (parkin RBR E3 ubiquitin protein ligase)
- PYCR1 (pyrroline-5-carboxylate reductase 1)
- SLC4A11 (solute carrier family 4 member 11)
- STOX1 (storkhead box 1)
- UCP2 (uncoupling protein 2)

Further genes annotated to more specific terms (14):
ABCD1, ALB, ARL6IP5, ATP5IF1, BOK, IFI6, LRRK2, MFN1, MLLT11, MYOC, PIP5KL1, RNF122, SRC, VCP
